renal hypomagnesemia 7, with or without dilated cardiomyopathy
Xenopus laevis, Alliance of Genome Resources disease annotations

A hypomagnesemia characterized by renal salt wasting resulting in hypomagnesemia with secondary effects such as hypokalemia or hypocalcemia that has material basis in heterozygous mutation in the RRAGD gene on chromosome 6q15.

Identifier: DOID:0060972
Synonyms: HOMG7; RRAGD-RELATED CONDITION
Parent terms: is a autosomal dominant disease; is a primary hypomagnesemia; is a renal tubular transport disease
Evidence codes: IEA electronic annotation

Associated genes (2):
- rragd.L (Ras related GTP binding D L homeolog): implicated via orthology, IEA based on RRAGD (Hsa)
- rragd.S (Ras related GTP binding D S homeolog): implicated via orthology, IEA based on RRAGD (Hsa)
